Organism: Xenopus tropicalis
Source: Alliance of Genome Resources disease annotations
Evidence codes: IEA electronic annotation

Associated genes (1):
- fgf5 (fibroblast growth factor 5): implicated via orthology, IEA based on FGF5 (Hsa)

Disease: familial isolated trichomegaly
An eyelid disease characterized by prolonged anagen phase of the eyelash hairs resulting in extremely long eyelashes that has material basis in homozygous or compound heterozygous mutation in the FGF5 gene on chromosome 4q21.21.
Identifier: DOID:0111566
Synonyms: FGF5-RELATED CONDITION; long eyelashes; TCMGLY; trichomegaly
Parent terms: is a autosomal recessive disease; is a hair disease; is a eyelid disease
